# L-ornithine transaminase activity

Organism: Candida albicans SC5314
Source: Gene Ontology annotations
Aspect: molecular function
Evidence codes: IBA biological aspect of ancestor

Catalysis of the reaction: a 2-oxocarboxylate + L-ornithine = L-glutamate 5-semialdehyde + an L-alpha-amino acid.

Genes annotated directly (1):
- CAR2 (ornithine-oxo-acid transaminase): enables, IBA

Identifier: GO:0004587
Synonyms: ornithine aminotransferase activity; ornithine-oxo-acid aminotransferase activity
Parent terms: is a transaminase activity
